Gene set: Proteins
Species: Homo sapiens
Database: Enrichr library PhenGenI Association 2021
Set type: genes mapped to variants associated with a trait
Resource: https://www.ncbi.nlm.nih.gov/gap/phegeni

Genes (116):
WWTR1, MARK2P10, RGS7, SNORD35B, MSR1, CCDC38, GCKR, JMJD1C, MLANA, TRAPPC9, MAP6, AK4P4, LOC102723340, TBC1D5, PCBP3, ABO, LINGO2, CTAGE12P, G6PC2, MTNR1B, RPS11, CACNA2D3, ANKH, DGKZ, SLC1A4,
FAS, RPL11P1, SNX7, HLA-DRB1, F12, MIR1296, MIR6717, TNFRSF13B, SLC38A4, PARVB, PTGDR, LINC01085, CABYRP1, IER5L, LOC157273, PAH, PPBP, PLEKHF2, LINC02913, GATM, IFIH1, IFIT3, AJAP1, AADACL2-AS1, SERPINA1,
ARHGAP18, PRKAG2, MIR3976, SLC13A5, FBXO15, PPM1K, DPT, BABAM2, MOGAT2, LINC00824, PF4, CLEC18A, MIR140, SGCZ, MIR1208, RPL7L1P4, BCAS3, TBX5, ADNP2, NDRG2, COX5AP2, YKT6, PLPPR5, SLC16A10, RNU7-34P,
GLULP5, DOCK5, DLGAP5, CCT3P1, DISC2, SHROOM3, IFIT6P, SLC25A1, CLEC16A, MRPL49P2, IFIT2, C8orf48, CX3CR1, CPS1, RPL7AP21, CAMK2B, RPS3AP42, SEM1, CENPN, TMEM200C, DSTNP4, MIR3150A, MIR548AV, SLC28A2, RPL5P21,
HLA-DQA1, GLS2, LINC01134, REEP3, GSC2, RPL31P24, GRK6, MIR3714, KLKB1, LARGE1, TXNL4B, HOGA1, SIPA1L2, LTA4H, RPL32P19, NRBF2
